Organism: Xenopus tropicalis
Source: Gene Ontology annotations
Aspect: biological process
Evidence codes: IBA biological aspect of ancestor; IEA electronic annotation

Genes annotated directly (1):
- supt5h (SPT5 homolog, DSIF elongation factor subunit): acts upstream of or within, IEA

Genes annotated directly: involved in, IBA (6):
- aff1 (AF4/FMR2 family member 1)
- aff2 (AF4/FMR2 family member 2)
- aff3 (AF4/FMR2 family member 3)
- aff4 (AF4/FMR2 family member 4)
- polr2b (polymerase (RNA) II (DNA directed) polypeptide B, 140kDa)
- polr3b (polymerase (RNA) III (DNA directed) polypeptide B)

Further genes annotated to more specific terms (34):
- cdc73 (cell division cycle 73)
- cdk9 (cyclin-dependent kinase 9)
- ctr9 (CTR9 homolog, Paf1/RNA polymerase II complex component)
- eaf1 (ELL associated factor 1)
- eaf2 (ELL associated factor 2)
- ell (elongation factor RNA polymerase II)
- ell2 (elongation factor, RNA polymerase II 2)
- ell3 (elongation factor RNA polymerase II-like 3)
- eloa (elongin A)
- elob (elongin B)
- elof1 (elongation factor 1)
- elp2 (elongator acetyltransferase complex subunit 2)
- eny2 (enhancer of yellow 2 homolog)
- gtf2f2 (general transcription factor IIF subunit 2)
- leo1 (LEO1 homolog, Paf1/RNA polymerase II complex component)
- LOC100490835
- LOC100497894 (elongin-A)
- mmd (monocyte to macrophage differentiation-associated)
- paf1 (PAF1 homolog, Paf1/RNA polymerase II complex component)
- pbrm1 (polybromo 1)
- pcid2 (PCI domain containing 2)
- polr1b (polymerase (RNA) I polypeptide B)
- polr1e (polymerase (RNA) I polypeptide E)
- polr2e (polymerase (RNA) II (DNA directed) polypeptide E, 25kDa)
- polr2i (polymerase (RNA) II subunit I)
- polr2m (RNA polymerase II subunit M)
- skic8 (SKI8 subunit of superkiller complex)
- supt4h1 (SPT4 homolog, DSIF elongation factor subunit)
- supt6h (SPT6 homolog, histone chaperone)
- tcea1
- tcea3
- tceanc
- tefm
- usp15 (ubiquitin specific peptidase 15)

GO term: DNA-templated transcription elongation
The extension of an RNA molecule after transcription initiation and promoter clearance at a DNA-dependent RNA polymerase promoter by the addition of ribonucleotides catalyzed by an RNA polymerase.
Identifier: GO:0006354
Synonyms: DNA-dependent transcription, elongation; DNA-templated transcription, elongation; transcription elongation, DNA-dependent; transcriptional elongation, DNA-dependent
Parent terms: is a RNA biosynthetic process; part of DNA-templated transcription
Child terms with annotated genes: maintenance of transcriptional fidelity during transcription elongation (1); transcription elongation by RNA polymerase I (4); transcription elongation by RNA polymerase II (30); transcription elongation by mitochondrial RNA polymerase (1)
